Organism: Homo sapiens
Source: Harmonizome dataset GeneRIF Biological Term Annotations
Set type: biological term
Association: gene-biological term associations from literature-supported statements describing functions of genes
Measurement: association by literature curation

Genes (24):
AKT1, CYP2D6, SLC6A4, HTR1A, ASIC3, GABBR2, THBD, ADRB1, ADRA1A, TRPV1, CACNA1B, CYP3A4, HTR2A, NPFF, GABBR1, COMT, OPRM1, PIK3CG, MC1R, CACNA1H, ABCB1, KCNJ6, IL2, CYP3A5

Set: analgesic
